Organism: Homo sapiens
Source: Harmonizome dataset DISEASES Text-mining Gene-Disease Association Evidence Scores
Set type: disease
Association: gene-disease associations from automated text-mining of biomedical literature
Measurement: association by text-mining

Genes (986):
MYOC OPTN CYP1B1 LOXL1 FOXC1 WDR36 HEYL PITX2 PEX19 CA2 LTBP2 TGFB2 POU4F1 LTBP3 PTGFR ATOH7 CA5A SLC6A1 FN1 PAX6 NARF LMX1B CA14 SRBD1 GPNMB
PLEKHA7 CA13 EDN1 CA6 CA12 TMCO1 FBN1 PCMTD1 OLFM2 OPN4 POU4F2 CCN2 SIX1 CA7 CA5B BDNF CA4 NTF4 CA3 CDKN2B TGFB1 ST18 VSX1 SLC4A4 ADAMTS10
ANGPTL7 RAB8A CAV2 TMTC1 ZNF469 COCH CA8 THY1 ASB10 HEY2 SIX6 TMTC2 LAMA3 VEGFA MMP2 CA1 TIMP2 MMP1 OLFM3 TIMP1 TYRP1 RFTN1 PGF NFIC NFIX
KERA MMP9 GFAP OLFM1 CNTF SLC50A1 OPTC SLC1A3 SYBU NR3C1 PLAT CYCS PRB3 GCNT2 XPOT NGF CASP3 CAV1 TSPO CTSA COL8A2 CA9 ELOVL5 TBC1D17 GJA1
FOXP2 COL11A1 BCHE PTGDR DHX30 OPA1 GSTT4 GSTT1 FBXO7 FOXE3 KCNMA1 CNR1 LINGO1 CDC7 PCOLCE2 MMP3 GSTM1 MTHFR COL5A1 MFRP LTBP1 OCRL USE1 GAS7 MFAP2
AQP4 GLDN LOX TDRD7 AIF1 AXL SLC4A10 SBF2 LARS1 ZP4 SOD2 AQP1 BIRC6 SNCG DPT PDIA5 RASSF3 PLXDC2 TMEM182 MVB12B FBLN2 TBK1 MGST1 ODR4 DNTT
LYST APOE TTR TNF CALCR CRYAB SAMD5 C12orf56 DCT CAT FOXC2 FBXW2 COL4A1 REV3L CCDC167 TBC1D21 ZNF343 JUN COL1A1 PVALB BMP7 PTGDS HRAS PADI2 DYNLL2
NBPF12 LOXL2 BMP4 TPT1 EDNRA PRR4 SRSF5 BEST2 NES SCP2D1 GLUL EI24 OGN HSD11B1 MYO6 PROX1 PER2 NCK2 AFAP1 NEFH FEM1C PPCDC GNB2 DTWD2 PSD4
NF1 TGFBR3 CNTNAP2 SFRP1 CSTB FGF2 THBS1 VCAN OVOL2 BAX NOS3 HSPA1A MYLK PSMB5 CPNE1 UFSP2 ADAMTSL4 B3GAT1 POU6F2 GCNT4 EDN2 FNDC3B BEST1 SRSF3 VAMP5
ROCK1 GPR158 TMEM9 CYP11B1 DMXL1 ATG4B CNIH2 PALM2AKAP2 TDRD9 GSTM3 VAV2 NOTCH1 SLC35G2 ELN TYR PRIMPOL RESP18 VCL RBFOX3 CPNE6 GLB1 CHI3L1 TNC MTMR2 CASP2
ADGRL3 CARD10 LUM TXN2 MEMO1 FYCO1 GCNT1 SRSF9 EFEMP2 ACKR1 GSTA3 ATP1B3 GSTA4 SPARC AKT1 GLIS3 SLC25A36 PRX ALB PARL EDNRB AFMID DCDC1 SH3PXD2B ANXA5
RASSF5 GAPDH SEBOX PER1 SMAD2 COL1A2 SLC1A1 ACE BCL2L1 VAV3 MARCHF5 OCM2 GSTA2 CALCRL HSPA4 DOCK3 RNF24 GSTA1 RHO RTN4 LGR4 SLC23A2 PAWR SOX30 ATF3
OCM NPPA CDK13 GAS1 CD68 SPINK2 NEFL NKIRAS2 STMN4 ACHE PTGS2 RABGAP1 GATAD1 CD44 INS TGM2 CRYBB1 C1QA MMP14 TDP1 PRRC2A IFITM2 CCNDBP1 FOXF2 MEIS2
PRAMEF12 GDNF ADRB2 BCL2L11 IL1A HMOX1 POU4F3 CNTNAP4 CTXN2 ENO2 TJP1 MGP HSD17B1 SNX16 TMEM98 NDST3 TBKBP1 LMOD1 CBX6 CYP2D7 SLC23A1 DUSP11 PRELP ADORA3 DYNC1I2
TP53 PRAMEF6 CYP2D6 MARK1 AKR1C1 PSD2 NGFR SDCBP CD80 CNOT2 KNG1 SLCO2A1 TDRD6 HYAL3 CALB1 IL20RB RSPO1 HSPD1 NRN1 ALDH1A1 RND2 ADAMTSL3 TGFB3 FBLN1 PLG
MYLK3 SYNRG SERPINE1 FOS POSTN ROCK1P1 RAX MRAP EHF KRT33A FOXQ1 MMD LAMC1 TFRC GTF3A PANX1 CAST SLC25A16 TPSAB1 FLNA CLUL1 GNG11 HSPA5 SLC1A7 ADGRL2
LDB1 CPA2 CTNNBL1 ADRB1 IRF6 BTBD3 TES ECE2 TRPM3 LYVE1 NGB RAB39B FRZB GPX4 TRIM3 BCAP29 STIP1 EFNA5 TMEM114 TANK IGF1 FUS RNGTT WDFY2 TSPAN12
RBMS1 ZBTB38 ABCC5 GLYR1 DCN AADAT PRSS21 PANX3 DHRS9 HS3ST1 GPX1 LRP5 ERG DLGAP1 PBK HTT EFEMP1 CDC42BPB EIF4G2 POLR2G NR2E3 SLC1A2 CASP9 CALB2 AQP9
CBFB CYP4V2 PTER ROCK2 GPX5 TLR4 FBN2 OLFM4 FMOD GLIS1 NMNAT3 ZNF644 CASP8 LCN1 NTF3 HLA-C GRIA2 ABCA4 HSPA1B TULP3 IL6 KYAT1 SLC13A3 TGFBR2 MT-ATP8
MBP SLC4A11 BMP5 C7 LOXL3 F8 IGHA2 FZD4 SAA2 IL1B PTGER4 NPR1 MBTPS1 MXD3 EMILIN2 RAB22A MNX1 PDIA4 DHX9 CLU CHRDL1 SAE1 PEX5 CBS YIPF4
SEC14L2 RPN2 PON1 P2RX7 NLRP4 CAPZA1 OTX2 TAC1 GPHA2 COL2A1 CHAC1 GAP43 EPHA4 MYL12A SLC2A14 ADCY10 NTM NOVA2 CASK C1QB NPY TMOD1 NEFM MYO5A SLC18A3
GNAQ NDC1 PAK5 PITX1 AGTR2 TDRD1 GLCCI1 COL15A1 RERE CHAT EGR2 SMAD3 IFNA2 CLCN2 DCLK1 RAB12 MESD AQP5 HBD ATF4 ARHGAP21 APOD ZBTB14 GDF11 KEAP1
ATG5 GLS SRPX MYOM1 RCVRN MAP3K5 IPO5 OPA3 TNFRSF1A HSPA6 WARS1 CTSS FEN1 PSD3 CHSY1 PON2 STATH SMTNL1 GALNS UBR1 RHOA FKBP4 FASLG ECE1 PLCB4
GHRL LIMK2 DCXR BGN LAMP1 NCOA2 SMTN PTPRM GHSR MTHFD1 MAPK14 HINT1 TRPV4 CRYGS RAMP2 IL15RA INPP5B SERPINF1 MFN1 CP RXRA NID1 RD3 NDP DNM2
NEO1 ZBTB20 CALD1 BMP1 PYDC1 SRCIN1 TF ADAMTS17 CLPTM1 RPIA CLN6 GLS2 RTN4R EIF2AK3 DLX5 MIP IMPG1 ADCY8 SNPH SAMHD1 FLT1 SAG TPM3 DECR1 CRYBA2
IKBKG MS4A3 CRYAA CDKN1A LOXL4 VSX2 GGT2P DACT1 H6PD SYP TIMP3 SRD5A3 TAF8 UBE2B SCN4B SBF1 DDAH1 ITPR3 FGF1 DNAH8 IBTK FHOD1 APOBEC3A ALPG ALPP
GRIN2B GNS ALPL LMLN SZRD1 HACE1 EDA CXCL6 ADCY2 CDK14 MSMO1 TSEN54 ISL1 VIP ITIH2 SLC2A3 BSX CEP43 SLC12A2 EPHB3 PCNA HSD11B2 CRYBB2 ZFYVE1 XIAP
SLC25A6 RICTOR PON3 ZNHIT2 RING1 CLCF1 SCPEP1 ADORA1 SCG2 COPB2 ADGRL1 ICAM1 KRT4 GPT SAA1 RBPMS OMG VRK2 PART1 ATP6V0A2 TP53BP2 AQP7 EYS PHGDH AQP3
ATP10A POMT2 HPN SEMA6A NLRP1 RPTOR POMT1 GIN1 MAP1B AKR7A3 PDE5A ACKR5 RNASE2 FKRP SENP1 DTNA LRP2 SPTBN1 FKTN EHD1 SYCN EP400 LPAR1 HPGDS ALPI
KLK15 ID1 ANGPT1 HSPA9 SDC3 FKBP5 ZBTB17 ID3 RGCC SOAT1 FRMD6 PTGER2 RLBP1 TNFRSF19 SLC67A1 GGT1 PDSS1 LHCGR CDH4 KLHL2 CKAP4 DSC2 TARDBP RPGRIP1 OPCML
MGAT4C ADORA2B ANGPT2 TXNRD2 GRIN2D PIDD1 CD200R1 IDH2 BSN GRIA3 SPRED1 IDH1 ARF4 NLRP3 RPGR COL18A1 JCHAIN UFD1 MATN2 ATP2B4 CELA1 DAG1 PRLH OLFML3 SERPINA3
SLC17A6 NKX6-2 CELA3B MYL9 GMDS SPON2 ASAP1 PRKAA1 AKAP13 SCNN1B PRKCQ FBXO11 ACTR2 TIMP4 COL8A1 ATP1B1 ADM TRPM5 SCAI CDH5 NCK1 DEFB4A GRIA4 CNTFR ITGAM
AP2M1 TJP2 GNAS WASL NRG2 GIPC1 ANG TRIM37 BTNL2 SMAD7 MKI67 PDP1 ASNS PYCR1 CNTN4 LINC00207 IGFBP2 SPSB1 FLNB MLPH PDLIM1 FZD1 DHDH VAV1 SCNN1A
PDE6A MTRR ANK1 KCNJ10 LARGE1 EPHB2 VAMP8 TNFAIP6 NAA50 SCNN1G FES HAPLN1 PNPLA6 IL31RA BRWD1 BAG6 ARSB CTSD ZNF501 ZNF629 ZNF763 ZNF569 ADRA1D IGF1R NID2
BMP3 CYP4B1 IGHA1 SLC6A7 ENTPD2 ZNF44 FSTL3 OCLN OCA2 CISH IL20RA CACNA1B ZBTB16 TPI1 KRT12 TMC8 FUT7 OR10K1 BCL6B FZD2 MARK3 MFN2 CYP1A2 GPR17 ICA1
CD200 APPL1 WWTR1 CSPG5 EEF2 CITED2 XRCC1 PLCB1 SNAP25 C1QBP GDF5 IGLV2-14 TAGLN ERCC5 UBE2A APEH SDC2 ASL CYP26A1 NPHP4 CREBBP NLRP12 PLOD1 NEUROD1 THEM4
GZMM APOA4 COL4A3 SERPINB3 NRP1 LCT SSTR2 CARD17P CEP290 HLA-DMA ARPP21 COX5A PTGS1 MTF1 PSMA7 CBARP GRM2 CRB1 PNP FCER1A TGFBI CRX WIF1 MMP13 IL2
GRM1 TRIM63 FSCN2 PRKACB CD6 SFN DLL1 TYMP ZEB2 APOH SOS1 RBP3 RDX PLEKHN1 ANGPTL6 RPE65 CRP DPP6 LIG3 HAND2 HECA FIG4 ST6GALNAC1 NKX2-1 LAX1
CA10 NDUFA5 FGF5 GSTP1 CASP14 H4C4 H4C12 H4C6 H4C1 H4C11 H4C15 H4C9 H4C2 H4C3 H4C8 H4C5 H4C14 KCNK6 NBPF8 H4C13 H4C16 ANK2 GRIN2A CHEK2 KLK1
THBD REL ESM1 OGG1 BCAN LGALS8 SLC25A18 BMPR2 RAB1A FZD7 ZNF436

Set: glaucoma
An ocular disease, occurring in many forms, having as its primary characteristics an unstable or a sustained increase in the intraocular pressure which the eye cannot withstand without damage to its structure or impairment of its function. The consequences of the increased pressure may be manifested in a variety of symptoms, depending upon type and severity, such as excavation of the optic disk, hardness of the eyeball, corneal anesthesia, reduced visual acuity, seeing of colored halos around lights, disturbed dark adaptation, visual field defects, and headaches. (Dictionary of Visual Science, 4th ed). Increased pressure in the eyeball due to obstruction of the outflow of aqueous humor. (Experimental Factor Ontology, EFO_0000516)
